Transcription factor: FOXB1 (forkhead box B1)
Species: Homo sapiens
Database: ChEA3 tissue library, colon
Content: genes co-expressed with the factor in samples of this tissue

Co-expressed genes (300):
PAK3, SOX11, SRSF12, SLIRP-OT1, TMEM169, GAD2, SRGAP3, TLCD3B, ERBB4, FABP5P3, CYLC2, JAKMIP2, RND2, AMER3, FRMPD3, GRIA1, DRAXIN, HNRNPA1P2, DCC, SLC1A2, METTL6, FAM181B, DMBT1L1, RGMA, FUT9,
B3GAT1, ARK2C, NYAP2, NHLH2, CIROZ, LRRC55, KRT222, ABRA, RFX4, PNPLA1, ROBO2, ZNF285, GJD4, GDAP1L1, CFAP300, KCNN1, NELL1, FABP7, GTF2IP11, CA14, PAK5, DRC7, ACTN2, SLC6A5, APOOL,
SDAD1P2, SLC25A48, KCNA7, ELSPBP1, RP11-350D17.3, RP11-234N17.1, DNMT3A, ATP8B5P, AGBL1, SDK2, ATAD3C, SPATA6L, NOL4, PAAF1, NPAS3, LRRC72, CCDC198, AHCYP2, TEX26, ATCAY, SLC12A3, INTS4P1, RP11-574M7.1, TAFA4, TMEM232,
BPIFC, SLITRK5, CRB1, STPG2, ZNF578, CCDC148, UGT2A3P7, ZYG11A, CHIAP2, MROH2B, P2RX3, PRAMEF31P, ZNF72BP, SLC4A8, AC013399.3, SRCIN1, GREB1, TTYH1, DCX, C2orf81, KCNH5, ADD2, KCNMB3, LCLAT1, SCN3B,
RP11-530I17.2, RPL12P12, GPC2, RP3-403A15.5, AL365202.1, ZNF813, CNTNAP4, CNBD1, MRLN, ASTN1, PIGB, CERS3, C1orf167, NTRK3, CFAP221, ASIC4, PNMA8A, CTC-559E9.6, CDK4P1, EFL1P2, RP11-346I3.2, ZAN, MTRFR, CDC20B, OR4K1,
GOLGA8G, VWA5B1, SLC22A25, PCDHA9, ZNF234, AC110754.3, TPTE, CNTNAP3P1, CTCFL, AMPH, LINC02898, TSPAN19, MTND1P3, PLPPR3, SLC29A4, DSCAM, Z95704.3, RPS3AP29, IFT81, RP11-312B18.1, TMPRSS11F, CACNB4, RNF222, TBC1D7, FGFBP3,
TET1P1, GUCA1A, PLPPR1, RP13-177J6.4, PLEKHD1, SLC1A6, KARS1P3, PTPRZ1, RP11-809N15.3, RP3-455E7.1, RPL29P25, RP11-681L4.2, RP11-241F15.3, CFAP251, NOPCHAP1, DELEC1, CLLU1, TRIM64DP, ZIK1P1, ABC7-42418200C9.1, RP13-213K19.1, ANKRD30A, CUBNP1, ANKRD45, CEP126,
KRT18P59, VN1R76P, PLEKHA3, AC005281.1, PCDH15, RP1-34L19.1, LCMT2, PPP1R8P1, UNC13C, TSPYL3, LRRC69, SPAM1, MAS1, NTMT2, GABRB3, RP13-580B18.1, C4orf17, CDH12, NEUROD1, TECRL, RP11-400G3.3, CHRNB4, ARL10, PATE4, SEMA5B,
ZMAT4, APOOP5, UNC45B, RP11-207F8.1, CCDC40, RP11-4M23.7, NABP1, DPPA5P1, RP11-265B8.5, ATP1B4, ACTG1P17, RP3-323K23.3, C12orf76, SMARCE1P5, DPYSL5, DPF1, RP11-20E23.1, EPPIN, AOX2P, PCSK2, RP11-510I21.1, IGLON5, RP11-486M3.2, AC008072.1, LDHAL6A,
RP11-317B3.2, NKAIN1, RAB6D, FRRS1L, BTBD7P1, RP11-37J13.1, MROH9, KRTAP9-6, SLC30A8, UNC5D, KIF5A, NCMAP, DRC8, KIR3DX1, AOX3P, SEL1L2, RGPD4, TMEM196, KCNC1, ENAM, ATP5F1AP8, AKR1B15, AP3B2, RP11-820K3.3, GRK7,
ZC4H2, LINGO2, FGF13, ST8SIA2, ZNF626, PRKAG3, NCAN, CADM2, SGO1P1, CLUHP8, AC000367.1, SVOP, RPL17P26, USP8, ERC2, PTPN2P1, IGFL4, UQCRHP2, SV2C, AC073987.2, RP11-669M2.2, MCF2L2, HSPD1P8, USH2A, CATSPERG,
ZNF471, MYO16, ANKRD18B, HECW1, SLC19A4P, INSL3, C16orf82, PHF21B, MACROD2, MEIOC, PCDHGB6, NKAIN4, RPS4XP5, RP11-68D16.1, VN2R3P, OR9N1P, GPR173, SEC14L3, SCRG1, BSND, GPR137C, GRM6, WNK3, AC073410.1, MEGF10
